# TP0597850

Organism: Homo sapiens
Source: Probes & Drugs

Targets (7):
- MMP12 (matrix metallopeptidase 12): biochemical pActivity 6.68
- MMP13 (matrix metallopeptidase 13): biochemical pActivity 6.79
- MMP14 (matrix metallopeptidase 14): biochemical pActivity 7.17
- MMP2 (matrix metallopeptidase 2): biochemical pActivity 10.47
- MMP3 (matrix metallopeptidase 3): biochemical pActivity 5.31
- MMP8 (matrix metallopeptidase 8): biochemical pActivity 5.75
- MMP9 (matrix metallopeptidase 9): biochemical pActivity 5.72
